GO term: glycerol kinase activity
Species: Arabidopsis thaliana
Database: Gene Ontology annotations
Description: Catalysis of the reaction: ATP + glycerol = sn-glycerol 3-phosphate + ADP + 2 H+.
Identifier: GO:0004370
Parent terms: is a kinase activity; is a phosphotransferase activity, alcohol group as acceptor
Aspect: molecular function
Evidence codes: IBA biological aspect of ancestor; IDA direct assay; IEA electronic annotation; ISS sequence or structural similarity

Genes annotated directly (1):
- NHO1 (Actin-like ATPase superfamily protein): enables, IDA PMID:14756771; IEA; IBA; ISS PMID:11226196
